# bacterial-type flagellum filament

Organism: Homo sapiens
Source: Enrichr library Jensen COMPARTMENTS
Set type: proteins located in a subcellular compartment
Resource: http://compartments.jensenlab.org/

Genes (35):
- AGL (amylo-alpha-1,6-glucosidase and 4-alpha-glucanotransferase)
- CD4 (CD4 molecule)
- CD79A (CD79a molecule)
- CLPP (caseinolytic mitochondrial matrix peptidase proteolytic subunit)
- CLPX (caseinolytic mitochondrial matrix peptidase chaperone subunit X)
- CXCL8 (C-X-C motif chemokine ligand 8)
- EXOSC5 (exosome component 5)
- FLII (FLII actin remodeling protein)
- GALE (UDP-galactose-4-epimerase)
- GLRA1 (glycine receptor alpha 1)
- GRPEL1 (GrpE like 1, mitochondrial)
- HAP1 (huntingtin associated protein 1)
- HSPD1 (heat shock protein family D (Hsp60) member 1)
- HSPE1 (heat shock protein family E (Hsp10) member 1)
- LIPH (lipase H)
- MYOM2 (myomesin 2)
- NAIP (NLR family apoptosis inhibitory protein)
- NFYB (nuclear transcription factor Y subunit beta)
- NLRC4 (NLR family CARD domain containing 4)
- PVR (PVR cell adhesion molecule)
- RHOBTB2 (Rho related BTB domain containing 2)
- RPA1 (replication protein A1)
- RRP8 (ribosomal RNA processing 8)
- SERPINB5 (serpin family B member 5)
- SMOX (spermine oxidase)
- SOCS3 (suppressor of cytokine signaling 3)
- SPDEF (SAM pointed domain containing ETS transcription factor)
- SPICE1 (spindle and centriole associated protein 1)
- TJAP1 (tight junction associated protein 1)
- TLR5 (toll like receptor 5)
- TP53INP1 (tumor protein p53 inducible nuclear protein 1)
- TWIST1 (twist family bHLH transcription factor 1)
- WRNIP1 (WRN helicase interacting protein 1)
- XK (X-linked Kx blood group antigen, Kell and VPS13A binding protein)
- YJU2B (YJU2 splicing factor homolog B)
